# Human betaherpesvirus 5 capsid maturation protease (gene: UL80)

Organism: Homo sapiens
Source: Enrichr library Virus-Host PPI P-HIPSTer 2020
Set type: human proteins that interact, or are predicted to interact, with a virus or viral protein
Resource: http://phipster.org/

Genes (33):
YWHAG, PFAS, VCAM1, YWHAH, SRC, TP53, EZR, RAD23B, UBC, YWHAB, SUMO1, ATM, VCP, YWHAE, ELAVL1, FN1, TARS1, BRCA1, GRB2, TRIB3, CTNNB1, APP, YWHAZ, STAT3, GSK3B,
SQSTM1, CDK2, SFN, STAT1, MSN, TRIM28, YWHAQ, CSNK2A1
